Organism: Homo sapiens
Source: ChEA3 tissue library, muscle
Content: genes co-expressed with the factor in samples of this tissue

Co-expressed genes (300):
PTMS, ATN1, KDELR1, NLGN2, FGD1, MEN1, UBE2I, MAPK7, PIK3R2, CLIP3, GNB2, SCAMP4, LDOC1, WIZ, TRAF7, RUSF1, DAP, GRINA, CD81, GNA12, CACNB3, HDAC7, MARVELD1, CHST14, NRSN2,
NSMF, ZNF580, PCED1A, SHKBP1, ZDHHC8, NADK, ARHGDIA, ZYX, RTL8A, RPL28, MOSPD3, PRKCSH, TRIP6, SLC75A1, SHISA5, HNRNPUL1, SAMD4B, GRN, EFEMP2, PHF13, MGAT4B, CSK, TNPO2, CMTM3, MINK1,
TFE3, FZD2, SYDE1, MAN2B1, SSH3, SGSH, BAX, OTUD5, SRC, ATF6B, TTYH3, RUSC1, NUMBL, TMEM214, WASF2, CYB5R3, SYNGAP1, PLD2, ZC3H7B, PRAF2, SLC25A6, RHBDD2, CLSTN1, ATXN2L, AP2A2,
GPSM1, GPR137, RAB5C, PRXL2B, SF3A2, PGLS, RNF26, MROH6, CDIPT, SELENON, SORBS3, GNB1, POLDIP3, HPS1, ASIC1, RAB34, RING1, CNOT3, ARF3, DLG4, STX5, SOX12, VAT1, PIP5K1C, TUBG2,
CNN2, GNAI2, RTL8B, LRRC75B, ERF, PPP1R12C, ANP32B, TM9SF4, TCF3, SCAMP2, CHTF8, GLIS2, SDF4, NME4, UNC119B, LMF2, ARSA, RTL8C, SPMIP4, SH3GL1, TPP1, TMEM198, PIANP, PABPC1, RAVER1,
GORASP2, NDOR1, CCDC102A, POFUT2, RAC1, NHSL3, KCND1, SSBP4, KLF16, TMEM198B, RTL5, C20orf96, MED15, WASF1, SEPTIN8, SLC1A5, ABL1, EEIG1, CANT1, SLC35H1, MTCH1, ZMIZ2, RAB13, GDI1, ANKS6,
CDH24, TCF7L1, C17orf100, ZDHHC9, PTPRA, IP6K1, CORO1B, RHBDF1, HNRNPA0, CDC42EP5, PIERCE1, ATXN7L3, PCOLCE, TMEM184B, GPR108, TMEM51, DVL3, PIGT, TMEM240, APH1A, TSEN34, UBE2Q1, SPATC1L, SCARF2, KLHL17,
EPB41L1, SF3B4, HGSNAT, MAPK3, SKI, PRCP, HSD17B14, SLC39A7, TRAPPC1, AP2A1, FKBP8, IDUA, SPINDOC, FBXO17, TGFB1I1, RBM15B, REEP4, TPD52L2, NT5DC2, DVL2, CERS2, LL0XNC01-240C2.1, MLLT1, SLC39A13, RBCK1,
PGAP6, RAB3IL1, DENND6B, UNC119, PTBP1, BASP1, SF3B2, MEIS3, VPS26B, ZDHHC18, PCNX3, SIX5, CDC42EP1, PLXNB2, ARHGAP23, RELA, BRSK1, APOBEC3C, SLC39A1, HCN3, SNAPC2, NFATC4, RANBP3, STK36, SUFU,
CLSTN3, POLR2A, YIPF3, RAB35, GPR107, ZBTB12, FGFR1, HMG20B, CAPN5, TMEM98, ZNF384, CNPY3, BCL9L, MED29, ABHD12, ZNF513, PRRT1, U2AF2, ADGRA2, CCDC74B, EML3, CNOT12, RNPEP, NAT14, RNF24,
CD99, UBE2Z, FNDC11, ZNF581, GAS2L1, CRTAP, DPM2, PTPN9, PERP, HM13, GNL1, RARG, CTXN1, SPPL3, LRP10, ARHGAP1, G6PD, CYBC1, MTA1, FAAP20, BET1L, C1orf159, MTX1, MGAT1, RAB11B,
USB1, CTC-281F24.5, PITPNA, CNP, NCDN, CPSF1, AK8, TMEM39B, LDB1, NACAD, MAGED1, HEBP1, PHF23, PNMA6A, DNAL4, EVA1B, CPNE1, TSC22D4, PCDHGC3, OPRL1, NCSTN, APP, SLC25A22, LLGL1, MCRIP1

Transcription factor: PCGF2 (polycomb group ring finger 2)
